Organism: Homo sapiens
Source: Gene Ontology annotations
Aspect: molecular function
Evidence codes: IDA direct assay; IEA electronic annotation; IMP mutant phenotype; NAS non-traceable author statement

Genes annotated directly (3):
- EFEMP1 (EGF-like fibulin extracellular matrix protein 1): enables, IDA PMID:19804359
- EGFR: contributes to, IDA PMID:12828935 | enables, IDA PMID:11336639; IDA PMID:12435727; IDA PMID:17115032; IDA PMID:2176151; 4 more
- ERBB4 (erb-b2 receptor tyrosine kinase 4): enables, IEA

GO term: epidermal growth factor receptor activity
Combining with an epidermal growth factor receptor ligand and transmitting the signal across the plasma membrane to initiate a change in cell activity.
Identifier: GO:0005006
Synonyms: EGF receptor activity; EGFR; epidermal growth factor-activated receptor activity; TGF-alpha receptor activity; transforming growth factor-alpha receptor activity
Parent terms: is a transmembrane receptor protein tyrosine kinase activity
